Organism: Mus musculus
Source: Rat Genome Database disease ontology annotations
Evidence codes: IAGP association of genotype and phenotype; ISO sequence orthology

Genes annotated directly (3):
- Cdh23 (cadherin related 23 (otocadherin)): IAGP from MouseDO; ISO from CTD; ISO from OMIM; 2 more
- Gm17455 (predicted gene, 17455): ISO from ClinVar PMID:11138009
- Atp2b2 (ATPase, Ca++ transporting, plasma membrane 2): ISO from ClinVar PMID:15829536

Disease: autosomal recessive nonsyndromic deafness 12
An autosomal recessive nonsyndromic deafness that is characterized by prelingual onset with severe to profound, stable hearing loss and has material basis in mutation in the CDH23 gene on chromosome 10q22.
Identifier: DOID:0110467
Synonyms: autosomal recessive deafness 12; AUTOSOMAL RECESSIVE NONSYNDROMIC HEARING LOSS 12; DFNB12
Parent terms: is a autosomal recessive nonsyndromic deafness
